Organism: Rattus norvegicus
Source: Rat Genome Database disease ontology annotations
Evidence codes: ISO sequence orthology

Genes annotated directly (1):
- Otud5 (OTU deubiquitinase 5): ISO from OMIM; ISO from ClinVar PMID:25741868

Disease: MULTIPLE CONGENITAL ANOMALIES-NEURODEVELOPMENTAL SYNDROME, X-LINKED
An X-linked recessive congenital multisystemic disorder characterized by poor growth, global developmental delay with impaired intellectual development, and variable abnormalities of the cardiac, skeletal, and genitourinary systems. Pathogenetically, the disorder results from disrupted gene expression and signaling during embryogenesis, thus affecting multiple systems.
Identifier: DOID:9009180
Synonyms: LINKage-specific deubiquitylation deficiency-induced Embryonic Defects; LINKED SYNDROME; MCAND; OTUD5-RELATED CONDITION
Parent terms: is a Neurodevelopmental Disorders; is a Multiple Abnormalities
